Organism: Homo sapiens
Source: TFLink, small-scale evidence

Targets (2):
- SYTL4 (synaptotagmin like 4): chromatin immunoprecipitation assay, electrophoretic mobility shift assay, inferred by curator [HTRI, TRRUST]; PMID 16831872, 29087512, 22900683
- MITF (melanocyte inducing transcription factor): chromatin immunoprecipitation assay, inferred by curator [GTRD, TRRUST]; PMID 11478782, 29087512, 27924024

Transcription factor: ONECUT2 (one cut homeobox 2)
